Organism: Dictyostelium discoideum
Source: Gene Ontology annotations
Aspect: molecular function
Evidence codes: IMP mutant phenotype

Genes annotated directly (1):
- sec1 (Sec1-like family protein): enables, IMP PMID:20807800

GO term: vesicle docking activity
The binding activity of a protein that directly mediates the stable attachment of a transport vesicle to a target membrane, bringing the two membranes into close apposition.
Identifier: GO:0160321
Parent terms: is a membrane-membrane adaptor activity
